Gene list: defasciculation of motor neuron axon (GO:0007415)
Species: Drosophila melanogaster
Database: FlyEnrichr library GO Biological Process GeneRIF Predicted zscore
Set type: genes predicted for the term from their co-expression with genes already linked to it

Genes (12):
- sl (small wing)
- Nipped-A (Nipped-A)
- kuz (kuzbanian)
- pod1 (pod1 coronin)
- RasGAP1 (Ras GTPase activating protein 1)
- jumu (jumeau)
- kug (kugelei)
- psq (pipsqueak)
- disp (dispatched)
- Pak3 (Pak3)
- Src42A (Src oncogene at 42A)
- DIP2 (DISCO Interacting Protein 2)
